Organism: Mus musculus
Source: DoRothEA, low-confidence levels D and E
Confidence scale: A (highest, curated) to E (lowest, predicted from motifs or co-expression)

Confidence E, positive mode of regulation (205):
4933402J07Rik, Abra, Adarb2, Adh1, Aimp1, Ak6, Akap9, Apc, Aptx, Art4, BC035947, Bicral, Blvrb, Btbd8, Cacnb1, Capn6, Card10, Cast, Ccdc180, Ccpg1, Cdc50b, Cdc7, Cdh18, Cdkn2c, Cfap91,
Chmp6, Chsy1, Clcn5, Clec4d, Cnot1, Cog6, Cpsf4l, Cracdl, Creb5, Crem, Crisp2, Csmd1, Csmd3, Csn1s1, Daam2, Dcbld2, Dcx, Ddit4l, Ddx11, Depdc5, Dhx57, Dld, Dlgap1, Dmtf1, Dmtf1l,
Elp1, Erc2, Erich3, Ern1, Fbxo9, Foxp2, Fyn, Galnt16, Gdf2, Glyatl3, Golga4, Golm1, Gopc, Gprc5c, Greb1, H1f5, Hapln1, Hcrt, Hipk1, Hmgcs1, Hnrnpc, Htr3a, Impg2, Insc, Iqsec1,
Kcna3, Klhl14, Kpna2, Krt25, Lair1, Lix1, Lrig1, Luzp2, Mak, Map2k5, Map4k4, Mapk10, Mark3, Mcts1, Mepe, Mgst1, Mindy2, Mitf, Mms19, Mt4, Mtfr1, Mtmr6, Mtmr7, Myom3, Ncbp3,
Ndnf, Neurl3, Nhsl3, Npvf, Ntrk2, Nxph1, Odad2, Opa3, Or5h17, Or5h18, Or5h19, Or5h22, Or5h23, Or5h25, Or5h26, Or5m9, Or5m9b, Or8d4, Or9q2, Otx2, Ovol1, Pak1, Pcm1, Phf12, Phf19,
Phip, Phox2b, Picalm, Pin4, Pla2g2e, Ppp2r2a, Ppp6r3, Prmt6, Ptdss1, Ptpn12, Qtrt2, Rab27a, Rae1, Reck, Rexo5, Rgs22, Rims2, Riox2, Rnf111, Robo2, Rxylt1, Sall4, Scaf4, Sco1, Sec31a,
Serpinb3a, Serpinb3b, Serpinb3c, Serpinb3d, Sgsh, Sh3kbp1, Siah1a, Siah1b, Sik3, Slc12a5, Slc26a3, Slc46a3, Slc7a13, Slitrk5, Snx2, Sox6, Sp7, Spag6l, Spata6l, Spn, Sptbn4, Srsf5, Sybu, Sycp2l, Sytl2,
Taf9, Tafa1, Taok1, Tas2r130, Tfap2a, Tjp2, Tle4, Tmem217, Tmem222, Tmem40, Tmod2, Tnrc6c, Tomm40, Triqk, Ube2d3, Ubr4, Usp11, Vars2, Vrk3, Wipf2, Yme1l1, Zfhx3, Zfp428, Zfp473, Zfp64,
Zfp652, Zfp706, Zfp853, Zmpste24, Zpld1

Transcription factor: Vsx2 (visual system homeobox 2)
